# lipid droplet organization

Organism: Bos taurus
Source: Gene Ontology annotations
Aspect: biological process
Evidence codes: IBA biological aspect of ancestor; IEA electronic annotation; ISS sequence or structural similarity

A process that is carried out at the cellular level which results in the assembly, arrangement of constituent parts, or disassembly of a lipid particle.

Genes annotated directly (7):
- FITM1 (fat storage inducing transmembrane protein 1): involved in, IEA
- FITM2 (fat storage inducing transmembrane protein 2): involved in, IEA; ISS
- PPID (peptidylprolyl isomerase D): involved in, ISS; IEA
- BSCL2 (BSCL2 lipid droplet biogenesis associated, seipin): involved in, IEA; ISS; IBA
- CIDEC (cell death inducing DFFA like effector c): involved in, ISS
- PLIN5 (perilipin 5): involved in, ISS; IEA
- PNPLA2 (patatin like phospholipase domain containing 2): involved in, IBA; IEA

Further genes annotated to more specific terms (9):
PISD LDAH ZFYVE1 PLIN2 ADIG CIDEA PLIN3 CIDEB CDS2

Identifier: GO:0034389
Synonyms: adiposome organization; lipid body organization; lipid particle organisation; lipid particle organization
Parent terms: is a organelle organization
Child terms with annotated genes: lipid droplet formation (7); lipid droplet fusion (5); lipid droplet disassembly (3)
